GR-389988
Homo sapiens, DGIdb

Targets (4):
- CSF1R (colony stimulating factor 1 receptor): inhibitor; GuideToPharmacology
- NTRK1 (neurotrophic receptor tyrosine kinase 1): inhibitor; GuideToPharmacology
- NTRK2 (neurotrophic receptor tyrosine kinase 2): inhibitor; GuideToPharmacology
- NTRK3 (neurotrophic receptor tyrosine kinase 3): inhibitor; GuideToPharmacology
